G-quadruplex unwinding activity
Bos taurus, Gene Ontology annotations

Unwinding G-quadruplex structures in nucleic acids. A G-quadruplex is a specialized structure formed in DNA/RNA when sequences rich in guanine (G) assemble into a unique four-stranded arrangement.

Identifier: GO:0160225
Synonyms: G-quadruplex resolving activity; G4 unwinding activity
Parent terms: is a catalytic activity, acting on a nucleic acid
Aspect: molecular function
Evidence codes: IDA direct assay; IEA electronic annotation; ISS sequence or structural similarity

Genes annotated directly (5):
- BRIP1 (BRCA1 interacting helicase 1): enables, IEA
- DHX36 (DEAH-box helicase 36): enables, IDA PMID:29899445; ISS; IEA
- DHX9 (DExH-box helicase 9): enables, IEA; ISS
- HLTF (helicase like transcription factor): enables, IEA
- PIF1 (PIF1 5'-to-3' DNA helicase): enables, IEA
